Organism: Mus musculus
Source: Gene Ontology annotations
Aspect: molecular function
Evidence codes: IBA biological aspect of ancestor; IDA direct assay; ISO sequence orthology

Genes annotated directly (4):
- Agk: enables, IDA PMID:15252046
- Cerkl (ceramide kinase-like): enables, IBA
- Dgkz: enables, ISO
- Pik3c2b (phosphatidylinositol-4-phosphate 3-kinase catalytic subunit type 2 beta): enables, IDA PMID:17875942

Further genes annotated to more specific terms (35):
- Atm (ataxia telangiectasia mutated)
- Cerk
- Dgka
- Dgkb
- Dgkd
- Dgke
- Dgkg
- Dgkh
- Dgki
- Dgkk
- Dgkq
- Ipmk (inositol polyphosphate multikinase)
- Pi4k2a (phosphatidylinositol 4-kinase type 2 alpha)
- Pi4k2b (phosphatidylinositol 4-kinase type 2 beta)
- Pi4ka (phosphatidylinositol 4-kinase alpha)
- Pi4kb (phosphatidylinositol 4-kinase beta)
- Pik3c2a (phosphatidylinositol-4-phosphate 3-kinase catalytic subunit type 2 alpha)
- Pik3c2g (phosphatidylinositol-4-phosphate 3-kinase catalytic subunit type 2 gamma)
- Pik3c3 (phosphatidylinositol 3-kinase catalytic subunit type 3)
- Pik3ca (phosphatidylinositol-4,5-bisphosphate 3-kinase catalytic subunit alpha)
- Pik3cb (phosphatidylinositol-4,5-bisphosphate 3-kinase catalytic subunit beta)
- Pik3cd (phosphatidylinositol-4,5-bisphosphate 3-kinase catalytic subunit delta)
- Pik3cg (phosphatidylinositol-4,5-bisphosphate 3-kinase catalytic subunit gamma)
- Pik3r1 (phosphoinositide-3-kinase regulatory subunit 1)
- Pik3r6 (phosphoinositide-3-kinase regulatory subunit 6)
- Pikfyve
- Pip4k2a (phosphatidylinositol-5-phosphate 4-kinase, type II, alpha)
- Pip4k2b (phosphatidylinositol-5-phosphate 4-kinase, type II, beta)
- Pip4k2c (phosphatidylinositol-5-phosphate 4-kinase, type II, gamma)
- Pip5k1a (phosphatidylinositol-4-phosphate 5-kinase, type 1 alpha)
- Pip5k1b (phosphatidylinositol-4-phosphate 5-kinase, type 1 beta)
- Pip5k1c (phosphatidylinositol-4-phosphate 5-kinase, type 1 gamma)
- Pip5kl1 (phosphatidylinositol-4-phosphate 5-kinase-like 1)
- Sphk1
- Sphk2

GO term: lipid kinase activity
Catalysis of the phosphorylation of a simple or complex lipid.
Identifier: GO:0001727
Parent terms: is a kinase activity
Child terms with annotated genes: ceramide kinase activity (2); ATP-dependent diacylglycerol kinase activity (11); sphingosine kinase activity (2); phosphatidylinositol kinase activity (24)
